Organism: Homo sapiens
Source: Enrichr library Rare Diseases AutoRIF ARCHS4 Predictions
Set type: genes associated with a disease
Resource: https://amp.pharm.mssm.edu/geneshot/

Genes (200):
AAK1 ABCA6 ACO1 ACOT11 ACOX1 ACSF2 ACSL1 ACSM2A ACSM2B ACSM5 ACSS2 ADAMTSL3 ADH1B ADI1 ADIPOQ AFF4 AGPAT2 ALDH1L1 ANGPTL3 ANO6 AOC3 AOX1 APOL6 AQP7 ARHGEF12
ARIH1 AVL9 BPNT1 C11orf91 C14orf180 C1S C6 C6orf132 CFLAR CHST5 CIDEA CIDEC CLIP1 CLMP CNNM2 CYB5A CYP2C9 CYP3A5 DBT DCUN1D3 DENND4C DGAT2 DNASE1 ECHDC2 EFNB1
EHHADH ENTPD5 F9 FABP4 FADS3 FAM241A FBXL17 FP325317.1 FRK FZD4 GBP1P1 GDPGP1 GHR GJB3 GJB5 GLYAT GMFB GOLGA3 GOLGA4 GPAM GPD1 GPLD1 GPR85 GPT H6PD
HAO1 HMGN1P14 HNRNPA1P54 HS3ST1 HTATSF1P1 IRF6 ITIH1 KIAA1328 KLLN KRT18P52 LAD1 LANCL2 LDLR LIMA1 LIPE LIPH LONP2 LPIN1 LPIN3 LPL LPP LRRC37A MAFF MAOA MAST4
MAVS MGST1 MIA2 MLYCD MRAP MRNIP MTARC1 MTARC2 MTHFD2P1 MTO1 MYO1C NABP1 OBP2A PBLD PC PCDHB1 PCK1 PCOLCE2 PDGFA PDP2 PDZD7 PHC3 PLA2R1 PLEKHA3 PLEKHG6
PLG PLIN1 PLIN4 PLIN5 PLPP1 PNPLA2 POU5F1P5 PPARA PPARG PPM1N PPP1R1A PRRG3 PRXL2A PTPN14 PTPN3 RAB12 RBM22P2 RBMS2 RDH5 RETSAT RP11-43P5.1 RP11-768G7.1 RP11-93O17.2 RPAP2 RPSAP48
RSKR SCIN SENP2 SERINC2 SERPINA10 SFT2D2 SGK2 SHMT1 SHOX SIK2 SINHCAFP3 SLC16A7 SLC22A1 SLC25A16 SLC25A48 SLC27A5 SLC2A4 SLC7A10 SLCO1B1 SNTB2 SNX22 SPATA4 SPINT2 SPP2 SSH1
STBD1 TACC2 TDO2 THNSL2 THRSP TIMP4 TINAGL1 TLCD2 TMT1A TRAF3IP2 TRARG1 TRPM4 TSKU TXNL4A UBTFL9 UCP1 USP53 USP8 VPS13D ZBTB20 ZC2HC1C ZNF26 ZNF397 ZNF516 ZNF611

Set: Methylmalonic aciduria cblB type
